Organism: Mus musculus
Source: Gene Ontology annotations
Aspect: molecular function
Evidence codes: IBA biological aspect of ancestor; IEA electronic annotation; ISO sequence orthology; ISS sequence or structural similarity

Genes annotated directly (5):
- Rrn3: contributes to, IBA | enables, IEA; ISS; ISO
- Taf1 (TATA-box binding protein associated factor 1): enables, ISO
- Taf1c (TATA-box binding protein associated factor, RNA polymerase I, C): enables, IEA; ISO
- Ubtf: enables, IBA; ISO
- Ubtfl1: enables, IBA

GO term: RNA polymerase I general transcription initiation factor activity
A general transcription initiation factor activity that contributes to transcription start site selection and transcription initiation of genes transcribed by RNA polymerase I. Factors required for RNA polymerase I transcription initiation include upstream activation factor (UAF), core factor (CF), TATA binding protein (TBP) and RRN3. In all species characterized, RNA polymerase I transcribes a large polycistronic transcript that is processed into several mature rRNAs (3 or 4 depending on the species), including the large subunit rRNA (28S in humans), the small subunit rRNA (18S in humans), as well as one or two additional smaller rRNAs (the 5.8S rRNA in humans). In most species, this large rRNA transcript is the sole product of RNA polymerase I. However there are rare exceptions, such as Trypanosoma brucei, where RNA polymerase I also transcribes certain mRNAs.
Identifier: GO:0001181
Synonyms: general RNA polymerase I transcription factor activity; RNA polymerase I transcription general initiation factor activity
Parent terms: is a general transcription initiation factor activity
